Cell type: Serotonergic neurons
Species: Homo sapiens
Database: PanglaoDB
Organ: Brain
Germ layer: Ectoderm

Canonical markers (7):
- SLC6A4 (solute carrier family 6 member 4)
- SLC18A2 (solute carrier family 18 member A2)
- TPH2 (tryptophan hydroxylase 2)
- SLC22A3 (solute carrier family 22 member 3)
- DDC (dopa decarboxylase)
- ESM1 (endothelial cell specific molecule 1)
- FEV (FEV transcription factor, ETS family member)

Other markers (1):
TPH1
